# PMC9289541-Table 9.xlsx-HB up-Unnamed 0

Organism: Homo sapiens
Source: Enrichr library Rummagene signatures
Set type: gene sets mined from supplementary tables of open-access papers
Resource: https://rummagene.com/

Labelled up (450):
TM7SF2, EPHX1, TMEM141, HNMT, ONECUT2, SNORC, PGM1, MT2A, PTPRF, GPC3, HSD17B11, SULT1A2, MGST2, NEU4, SPINK1, HSD17B2, TST, MPC1, MTTP, UGT2B11, SULT1A4, SQSTM1, CYP4A22, DSP, SERPINA5,
SQLE, GAMT, GPX2, RARRES2, LEPR, NAT8, CFH, NR2F6, LEAP2, DDTL, TF, SPATS2L, RGN, KRT18, CPS1, AHSG, FN1, PEG3, SEPHS2, A2M, MYDGF, PCK1, UGT3A2, GLUD2, VIL1,
CIDEB, SREBF1, BNIP3, GLTPD2, ADH1B, ECHS1, CYP2C9, CFL2, ERBB3, COL18A1, SRARP, KRT8, STAU1, ADH1C, CYB5A, ERG28, FKBP11, ERRFI1, ADH4, GPAM, EPCAM, TTR, GCAT, HAAO, DHCR7,
RAB17, SLC25A13, HSPE1, SERPINF1, EML4, AK4P3, ADI1, NR1H4, CYP2D6, AHCY, ANG, BAAT, DNAJC12, MLXIPL, SMIM1, NUDC, LRG1, CPB2, OSTC, SERPINA6, PRXL2A, SERPINF2, SLC39A5, ANGPTL3, AMN,
FGB, CYP4A11, DUSP9, DLK1, SH2D4A, HMGCS2, LDHA, A1CF, ALDH2, ALDOB, YIF1A, MMAB, GJB1, MZT2A, ACSS3, NADK2, FKBP10, APOM, FADS1, CYP2D7, MPC2, FGA, HYAL1, NME1, FTL,
ASPSCR1, LSR, CD302, SERPIND1, HPD, ATP5MC3, ACAA2, MPST, PON3, HDLBP, FDFT1, ANGPTL8, NKD1, P4HB, DHCR24, PECR, SERPINA1, PPA1, TMEM86B, PDZK1, TMEM176A, SDC4, EEF1B2, SMLR1, CANX,
ASGR2, FASN, F2, GLUD1, TIMM13, MRPS26, PAH, CAMK2N1, GPX3, ACADVL, ALKBH7, SLC39A14, AK4, SLC38A3, CYP2C19, AMBP, EPHX2, FXYD2, SAT2, GOT1, ITIH2, MGST1, SLC67A1, SERINC2, BMP4,
SERPINC1, LECT2, ASGR1, PCYT2, SLC7A2, F5, SLC27A5, PEG10, FGG, DBI, SDC2, SORD, PERP, ENO3, STARD10, PLIN2, CPN2, GGH, MIF, NPW, TSPAN8, ST6GAL1, TSHZ2, CISD1, SLIRP,
ASS1, TXN, AK3, APOE, NIPSNAP1, IDH1, ORM2, PCBD1, FMO5, VTN, UGT2B17, MTLN, AFP, ACAA1, CKB, ELOVL6, H2AJ, FADS2, MST1, SERPINA11, CFHR1, PON1, SGCE, IGFBP2, HSP90B1,
HINT1, UGT2B7, SIGMAR1, RBP4, HMGCR, ATP5MC1, TM4SF5, HMGCS1, BEX2, AGXT, AKR1C4, AKR1C3, ECH1, RBP1, CENPV, ORM1, NOTUM, CFHR2, ADH5, GCHFR, AKR1C2, APOH, PXMP2, IGF2BP2, CYP27A1,
F12, CYSTM1, C5, PROC, ASPDH, FST, FGL1, NPB, CYP2E1, LRP1, ALDH6A1, TMEM150A, GALK1, C3, SULT1A3, ABAT, COA3, KNG1, PDIA6, CYP3A43, PON2, APOC1, ACADSB, ARG1, SERPINA7,
SPON2, F7, MCRIP2, UGT2B10, REEP6, KDELR1, CYP3A5, SNRPN, ITIH3, ODC1, CDO1, TCEA3, C8B, HGD, CLU, TDO2, MBNL3, ACSM2A, MCFD2, CP, ANPEP, ABCC6, ACSL3, EBP, PROX1,
TMEM97, PDIA4, FKBP2, C2, NUCLEOLIN, LCAT, COA4, TFPI, FXYD1, MAT1A, SULT1A1, ATF5, PEBP1, NUPR1, SH3YL1, TSPAN6, CHPF, C8A, LGALS3BP, UGT2B15, PCOLCE2, C8G, MSRB1, GDF15, CCL20,
RAMP1, ORAI3, ALCAM, GOLT1A, BEX3, RIDA, HSBP1L1, PRDX4, MVD, HPX, LMAN1, AGT, BAMBI, ACSL4, AKR1C1, MEP1A, ESPN, RRBP1, APOA2, MDK, GLYCTK, CALD1, BEX1, PTGR1, NDUFAF8,
GCSH, C4BPA, PSTPIP1, ENPP1, GSTO1, MASP2, SPP2, UGT3A1, EVA1A, PCSK1N, CHST13, EI24, PGRMC1, MST1L, LIPC, PPP1R16A, MRPL57, NR0B2, ALDH4A1, SLC2A2, SSUH2, MT1X, ADH1A, APOA1, NDRG2,
TFR2, APOB, SERPING1, HPR, TMEM205, PSMB5, BHMT2, MZT2B, F10, PEMT, TMEM176B, POR, CISD3, ATP5PF, SNURF, MAPK6, ACAT2, FAM3B, NAT8B, CYP2C18, ECHDC2, SDC1, ITPR2, ALB, APOC2,
ITIH1, MSMO1, UGT2B28, GOT2, CEBPA, TIMCC, UQCRQ, UGT2B4, AGMAT, KHK, RDH11, IGFBP1, AIG1, HPN, SCD, PLG, HP, ACSS2, SLC13A5, SLC25A47, GATM, PRAP1, HSD17B12, A1BG, FTCD,
SULT2A1, PDZK1P1, HSP90B2P, NDUFV3, FDPS, DCXR, APOC3, TM4SF4, FABP1, PRDX6, PRODH2, CDH2, HSPD1, ACSM2B, AZGP1, PTMS, GC, TNFRSF12A, DDT, S100A13, ISOC2, QPRT, ETFB, SOD1, SELENOP

Study: PMC9289541
